Organism: Homo sapiens
Source: Enrichr library Rare Diseases GeneRIF ARCHS4 Predictions
Set type: genes associated with a disease
Resource: https://www.ncbi.nlm.nih.gov/gene/about-generif

Genes (200):
ARHGAP4, MYO9B, APOBR, CD53, HLA-A, GRK2, RELB, ABCA7, STX11, TAP1, LRCH4, CORO1A, PIK3R5, STK4, NLRC5, DOK3, TEP1, CORO7, INPP5D, RAPGEF1, SIPA1, HLA-B, STK40, NCF1C, DOCK2,
SBNO2, MYO1G, ARHGAP27, ETS1, RPS6KA1, ARHGEF2, LY75, ELF4, LCP2, TLR8, TRAF1, LGALS9, LITAF, TFEB, NADK, NCKAP1L, BCL3, LYN, THEMIS2, NCF1, PRMT2IP, TAGAP, LCP1, RFTN1, EHD1,
VAV1, JAK3, KDM2A, PACS1, SEPTIN9, PSD4, FBRS, PLEKHA2, LAPTM5, CD48, PLCB2, WAS, ELL, MYO1F, TLN1, UBALD2, CD37, TLR2, PPM1M, HLA-E, CTSS, TNFRSF14, ARHGAP30, DOCK8, CSF2RB,
ATP2A3, SASH3, IRF1, PIK3AP1, NFKB2, PPP6R1, VASP, TNIP1, EHBP1L1, CCDC69, MPEG1, AKNA, OAS2, LILRB2, RHOG, STAT6, NOD2, GNAI2, UNC13D, CARMIL2, PILRA, AOAH, STAT5B, IL21R, CRTC2,
TRIM22, FNBP1, KDM6B, ARHGAP25, LILRB3, TMC8, ARRB2, RASSF5, NCF1B, AP5B1, IL17RA, ARHGAP45, WIPF1, APBB1IP, FAM53B, TRAPPC10, PIK3CD, HCLS1, RASAL3, PTPRC, CSK, EVI2B, PTPN6, CARD11, MAP4K1,
FGR, ADGRE5, XPO6, DENND1C, TMC6, ZDHHC18, SLC12A6, CYTH1, LSP1, CDC42SE1, CCDC88B, NBEAL2, GRK6, PARVG, GAK, IL10RA, FGD3, MX2, STXBP2, RAC2, RASGRP2, SSH2, PARP10, ADAM8, IKZF1,
ITGAX, KLF13, ARHGAP9, TNFRSF1B, ARAP1, ADCY7, HCK, IL16, CD4, ITGAL, RELT, PPP1R18, MAN2B1, GMIP, SH3BP1, ALOX5, GBP2, WDFY4, MOB3A, CYTH4, LILRB1, DENND4B, TYK2, TGFB1, PRKCD,
EFHD2, PTK2B, SUN2, ARHGEF1, IL4R, IRF5, SYK, RIN3, VSIR, TCIRG1, TRIM25, MCL1, KIAA0040, CCDC88C, EML3, RUNX3, SELPLG, SMAP2, HLA-C, RCSD1, FMNL1, ADAR, NCF2, GPSM3, MLLT6

Gene set: Lymphoma large-cell
